# synapsis defective WBPhenotype:0001813

Organism: Caenorhabditis elegans
Source: WormEnrichr library Phenotypes WormBase 2018
Set type: genes associated with a phenotype

Genes (12):
zim-1 chk-2 dlc-1 scc-2 chkr-2 him-3 K12C11.1 zim-2 smo-1 syp-1 syp-2 zim-3
